Set: C4-dicarboxylate transport
Species: Homo sapiens
Database: Harmonizome dataset GO Biological Process Annotations 2023
Description: The directed movement of a C4-dicarboxylate into, out of or within a cell, or between cells, by means of some agent such as a transporter or pore. A C4-dicarboxylate is the anion of a dicarboxylic acid that contains four carbon atoms. (Gene Ontology, GO_0015740)
Link: http://amigo.geneontology.org/amigo/term/GO_0015740
Set type: biological process
Association: gene-biological process associations from curated gene annotations
Measurement: association by literature curation

Genes (13):
- LRRC8D (leucine rich repeat containing 8 VRAC subunit D)
- LRRC8E (leucine rich repeat containing 8 VRAC subunit E)
- SLC13A2 (solute carrier family 13 member 2)
- SLC13A5 (solute carrier family 13 member 5)
- SLC1A1 (solute carrier family 1 member 1)
- SLC1A6 (solute carrier family 1 member 6)
- SLC25A10 (solute carrier family 25 member 10)
- SLC25A11 (solute carrier family 25 member 11)
- SLC25A12 (solute carrier family 25 member 12)
- SLC25A13 (solute carrier family 25 member 13)
- SLC25A18 (solute carrier family 25 member 18)
- SLC25A22 (solute carrier family 25 member 22)
- UCP2 (uncoupling protein 2)
